# succinate dehydrogenase activity

Organism: Arabidopsis thaliana
Source: Gene Ontology annotations
Aspect: molecular function
Evidence codes: IEA electronic annotation; TAS traceable author statement

Catalysis of the reaction: succinate + acceptor = fumarate + reduced acceptor.

Genes annotated directly (4):
- SDH1-2 (succinate dehydrogenase 1-2): contributes to, TAS PMID:12374303 | enables, IEA
- SDH1-1 (succinate dehydrogenase 1-1): contributes to, TAS PMID:12374303 | enables, IEA
- SDH3-1 (succinate dehydrogenase 3-1): enables, TAS PMID:12374303; IEA
- SDH3-2 (succinate dehydrogenase 3-2): contributes to, TAS PMID:12374303 | enables, IEA

Further genes annotated to more specific terms (4):
SDH2-1 SDH2-2 SDH2-3 SDHAF2

Identifier: GO:0000104
Synonyms: fumarate dehydrogenase activity; fumarate reductase activity; succinate oxidoreductase activity; succinic acid dehydrogenase activity; succinodehydrogenase activity; succinyl dehydrogenase activity
Parent terms: is a oxidoreductase activity, acting on the CH-CH group of donors
Child terms with annotated genes: succinate dehydrogenase (quinone) activity (6)
